Organism: Homo sapiens
Source: Harmonizome dataset PFOCR Pathway Figure Associations 2024
Set type: pathway
Association: protein-pathway associations extracted from figures in published literature
Measurement: association by literature curation

Genes (9):
TLR7, STAT1, IFI27, OAS2, IFIT3, JAK1, DDX60, TYK2, CASP1

Gene set: PMC11058799__F7
Gene network crosstalk between selected DEGs (TYK2, STAT1 and TLR7) created with NetworkAnalyst software [44] (Pathway Figure Optical Character Recognition, )
Study: PMC11058799
Link: https://pfocr.wikipathways.org/figures/PMC11058799__F7.html
